Organism: Homo sapiens
Source: Gene Ontology annotations
Aspect: biological process
Evidence codes: IEA electronic annotation; ISS sequence or structural similarity

Genes annotated directly (2):
- LGALS3 (galectin 3): involved in, ISS PMID:19706535
- HAVCR2 (hepatitis A virus cellular receptor 2): involved in, IEA

GO term: negative regulation of immunological synapse formation
Any process that stops, prevents or reduces the frequency, rate or extent of immunological synapse formation.
Identifier: GO:2000521
Synonyms: negative regulation of formation of immunological synapse
Parent terms: is a negative regulation of lymphocyte activation; is a regulation of immunological synapse formation
Regulates: negatively regulates immunological synapse formation
